Transcription factor: SUPT20H (SPT20 homolog, SAGA complex component)
Species: Homo sapiens
Database: TransmiR v3, ChIP-seq

Level 1: binding at a predicted promoter (1):
hsa-mir-1538

Level 2: binding at a promoter supported by high-throughput data (2):
hsa-mir-4461, hsa-mir-4485
